IRX2 (Homo sapiens): relations recorded in curated interaction databases

IRX2 interacts with BRD2 (BioGRID) [PMID 31753913]; BRD4 (BioGRID) [PMID 32416067]; MAPK3 (BIND) [PMID 15133517]; PFDN5 (IntAct/BioGRID) [PMID 32296183]; PLAGL2 (IntAct/BioGRID) [PMID 32296183]; TLE5 (IntAct/BioGRID) [PMID 32296183].